positive regulation of transporter activity
Homo sapiens, Gene Ontology annotations

Any process that activates or increases the activity of a transporter.

Identifier: GO:0032411
Synonyms: up regulation of transporter activity; up-regulation of transporter activity; upregulation of transporter activity
Parent terms: is a positive regulation of molecular function; is a positive regulation of transport
Child terms with annotated genes: positive regulation of ion transmembrane transporter activity (29); positive regulation of phospholipid scramblase activity (1)
Aspect: biological process
Evidence codes: ISS sequence or structural similarity; TAS traceable author statement

Genes annotated directly (2):
- SYNGR3 (synaptogyrin 3): involved in, ISS
- SGK2 (serum/glucocorticoid regulated kinase 2): involved in, TAS PMID:16460280

Further genes annotated to more specific terms (30):
NIPSNAP2, LRRC52, CHP1, CTSS, TRPC6, STAC, TCAF1, WNK2, CRACR2A, ASPH, EDN1, ATP2A1, LRRC26, PRKCD, FGF13, SCN1B, STIM1, STIMATE, ATPSCKMT, STIM2, LRRC38, STAC2, EDNRA, CACNB3, LRRC55,
STAC3, TESC, CASQ1, ACTN4, WNK3
